ZNF117 (zinc finger protein 117)
Homo sapiens, ChEA3 tissue library, adipose

Content: genes co-expressed with the factor in samples of this tissue

Co-expressed genes (300):
ERV3-1, CCT6A3P, SEPSECS, PIK3CA, VKORC1L1, ZHX1, MFSD8, CD46, MBTD1, PEX1, PDCD6IP, SH3GLB1, TMEM170B, ZNF195, ZNF680, PKN2, ZDHHC21, CCNT2, CEPT1, DOCK11, NCOA4, ZC3H11A, TMEM168, SECISBP2L, ASPA,
EHBP1, LIMA1, ATF2, MTMR10, ASPH, ZNF224, CASD1, SENP6, ABCD2, CMB9-14B22.1, RP11-632K20.7, ZNF24, ZDHHC17, TTC14, ZNF84, CD36, CAV2, ZMYM6, FZD4, NR2C1, SKAP2, TBC1D4, DCUN1D4, NHLRC3, YIPF6,
FBXO3, NBN, TSNAX, FOXN2, DICER1, MDFIC, ATE1, BPNT2, ANO6, RNPC3, ALDH3A2, TAPT1, ELAPOR2, ACER3, TARBP1, SLC16A14, POLK, PCMTD1, KIF5B, FHIP2A, ACAP2, TRMT13, UBR3, KIAA0408, CCDC39,
MAP3K2, RBM26, SAXO6, PGGT1B, DPP8, CEP44, CCSER2, KIF21A, PDE3B, FAM217B, CBR4, RNF170, PDE8A, AGTPBP1, PHKB, HSDL2, DTWD2, SOS1, ZNF75D, CYP2R1, ACBD5, KLHL24, LMBRD2, RNFT1, SENP7,
RP11-155G14.5, GCFC2, CPNE8, ATG14, LYRM7, PIK3C2A, LIMS1, TENT2, SGK3, SLC16A7, YTHDC2, PPP1R9A, CEP126, ZNF441, RAB33B, TMED5, TENM1, ADAT2, ZBTB44, ODR4, THUMPD1, LPL, PUS10, ZMAT1, RCBTB2,
MYSM1, LIG4, CCDC50, RMND5A, PDIK1L, DDX17, ZKSCAN8, GHR, ATOSA, TRAPPC13, FERMT2, PIKFYVE, DMTF1, SCAF11, USP47, DIXDC1, SCRN3, SF3B1, PLAAT5, KANSL1L, ITGA6, ZNF33A, CRBN, SCAI, CEP120,
MAPK10, CGGBP1, FIGN, RGPD6, ATMIN, BTAF1, CD164, OXR1, RNF13, STAU2, APPBP2, FOXJ3, RIMKLB, ARL6IP1, BAG5, MIS18BP1, ZNF700, DENND1B, PTPN4, HEATR5B, KAT2B, MTERF2, ZNF776, SCML1, ZNF181,
CMTR2, USP25, CARF, FPGT, ZNF25, ZRANB2, PNISR, ANGEL2, VEZT, KRIT1, HCFC2, QTMAN, TAF9B, RNF19A, KATNBL1, ABCA5, ZMYM5, SLC25A46, ATP6V1C1, TLCD4-RWDD3, TTC33, SERINC1, RAB30, PRP4K, U2SURP,
ACADSB, SESTD1, WWP1, LRRC34, UBE4A, OGA, OGT, ARPP19, INTS2, GALC, THAP6, UHMK1, ZNF449, SHLD2, USPL1, TSGA10, PTAR1, ZNF540, CACUL1, ZNF682, ALG10B, ASAH1, TIA1, PCYOX1, APOL6,
POLI, KLB, DNAJB14, SCARB2, BNIP2, SRSF11, GABPA, KLHDC10, FAR1, REV1, FPGT-TNNI3K, MIA3, MAPK8, WDR11, DDHD2, N4BP2L2, CCDC14, OPA1, C9orf72, AFTPH, RP11-488L18.4, METTL14, CUL5, MMD, ITSN2,
PICALM, FBXO28, HP1BP3, FAM199X, ABCD3, CEP57, SYNJ2BP, RNF146, ABCA11P, SCP2, ABHD3, TFAM, GOLGA8N, GTPBP10, ZMYND11, ZFP28, EXOC5, AGPS, FAM47E-STBD1, TMTC2, RP11-278C7.1, LVRN, ZBTB14, ARB2A, ANAPC4,
TMEM106B, RP11-33B1.1, AC073850.6, RELCH, GPBP1, EFCAB14, CCDC186, RBAK, RP11-777F6.3, ZNF514, THOC1, ATR, OTUD6B, KLHDC1, LRRC39, RABL3, RRN3P1, PTPN11, PRXL2A, DPY19L2P1, PAXBP1, SLC25A36, SLC35A3, TBL1XR1, PTGER3
